Gene list: endosome lumen
Species: Homo sapiens
Database: Harmonizome dataset GO Cellular Component Annotations 2023
Description: The volume enclosed by the membrane of an endosome. (Gene Ontology, GO_0031904)
Link: http://amigo.geneontology.org/amigo/term/GO:0031904
Set type: cellular component
Association: gene-cellular component associations from curated gene annotations
Measurement: association by literature curation

Genes (26):
AP4B1, AP4E1, AP4M1, AP4S1, APOB, APP, B2M, CD63, CSH1, CTSB, CTSK, CTSL, CTSS, GH1, GH2, IL12A, IL12B, INS, JAK2, LGMN, LNPEP, PDLIM4, PRL, PRLR, RAB32,
RAB38
